Organism: Homo sapiens
Source: MSigDB 2026.2.Hs, GO biological process

Members (57):
ANXA2, ATG2A, ATM, BECN1, C9orf72, CHEK2, ELAPOR1, FEZ1, FEZ2, FLCN, FNIP1, GABARAP, GRN, IFT20, IFT88, IRGM, LAPTM4B, LRRK2, LRSAM1, MCOLN1, MOAP1, MTM1, MTMR3, MTOR, NUPR1,
PHF23, PIKFYVE, PINK1, PIP4K2A, PIP4K2B, PIP4K2C, PPP3CB, RAB1B, RAB3GAP1, RAB3GAP2, RAB5A, RALB, RNF5, SCARB2, SCFD1, SEC22B, SH3GLB1, SMCR8, SNX18, SNX30, SNX4, SNX7, STING1, TBC1D12, TBC1D14,
TFEB, TMEM39A, TRIM32, UBQLN2, USP33, WDR45, WIPI1

Gene set: GOBP_REGULATION_OF_VACUOLE_ORGANIZATION
regulation of vacuole organization
Exact source: GO:0044088
